Familial Acne Inversa 3
Rattus norvegicus, Rat Genome Database disease ontology annotations

Identifier: DOID:9003829
Synonyms: ACNINV3
Parent terms: is a Familial Hidradenitis Suppurativa
Evidence codes: ISO sequence orthology

Genes annotated directly (1):
- Psen1 (presenilin 1): ISO from OMIM; ISO from ClinVar PMID:10366599
